alpha DNA polymerase:primase complex
Saccharomyces cerevisiae S288C, Gene Ontology annotations

A complex of four polypeptides, comprising large and small DNA polymerase alpha subunits and two primase subunits, which are capable of catalyzing the synthesis of an RNA primer on the lagging strand of replicating DNA and the subsequent synthesis of a small stretch of DNA. The smaller of the two primase subunits alone can catalyze oligoribonucleotide synthesis.

Identifier: GO:0005658
Synonyms: DNA polymerase alpha:primase complex; heterotetrameric polymerase alpha holoenzyme
Parent terms: is a DNA polymerase complex; is a nuclear DNA-directed RNA polymerase complex; part of nuclear replisome
Aspect: cellular component
Evidence codes: IBA biological aspect of ancestor; IDA direct assay; IEA electronic annotation; IPI physical interaction

Genes annotated directly (4):
- PRI1 (DNA primase subunit PRI1): part of, IDA PMID:22593576; IDA PMID:3888995; IPI PMID:8621497; IBA; 1 more
- POL12 (DNA-directed DNA polymerase alpha subunit POL12): part of, IDA PMID:22593576; IDA PMID:3888995; IPI PMID:8621497; IBA
- PRI2 (DNA primase subunit PRI2): part of, IDA PMID:22593576; IDA PMID:3888995; IPI PMID:8621497; IBA; 1 more
- POL1 (DNA-directed DNA polymerase alpha catalytic subunit POL1): part of, IDA PMID:22593576; IDA PMID:3888995; IPI PMID:8621497; IBA; 1 more
